# positive regulation of macromolecule biosynthetic process

Organism: Bos taurus
Source: Gene Ontology annotations
Aspect: biological process
Further genes annotated only to more specific terms: 1477
Evidence codes: ISS sequence or structural similarity

Any process that increases the rate, frequency or extent of the chemical reactions and pathways resulting in the formation of a macromolecule, any molecule of high relative molecular mass, the structure of which essentially comprises the multiple repetition of units derived, actually or conceptually, from molecules of low relative molecular mass.

Genes annotated directly (1):
- MTPN (myotrophin): involved in, ISS

Identifier: GO:0010557
Parent terms: is a positive regulation of biosynthetic process; is a regulation of macromolecule biosynthetic process; is a positive regulation of macromolecule metabolic process
Regulates: positively regulates macromolecule biosynthetic process
Child terms with annotated genes: positive regulation of glycoprotein biosynthetic process (6); positive regulation of gene expression (597); positive regulation of MHC class I biosynthetic process (4); positive regulation of MHC class II biosynthetic process (6); positive regulation of glycogen biosynthetic process (9); positive regulation of integrin biosynthetic process (2); positive regulation of hemoglobin biosynthetic process (5); positive regulation of RNA biosynthetic process (1023); positive regulation of DNA biosynthetic process (12)
